# MXD4 human tf ARCHS4 coexpression

Organism: Homo sapiens
Source: Enrichr library ARCHS4 TFs Coexp
Set type: genes whose expression correlates most with the named gene across public RNA-seq samples
Resource: http://amp.pharm.mssm.edu/archs4

Genes (299):
ZNF865, SLC38A10, CTDSP2, LTBP3, ANAPC2, CENPB, LRP3, GNAI2, REXO1, MAPK8IP3, HDAC5, CAMTA2, RXRB, RALGDS, SELENOO, STRN4, SIN3B, ZNF316, NELFB, SH2B1, MAP7D1, NPDC1, MYH9, MBD6, JADE2,
ZBTB7B, LDB1, STK11, LAMB2, RABL6, GNB1, LZTS2, SCYL1, TSPAN9, PRR12, INF2, RAB43, INTS1, NACC2, APH1A, CAPNS1, TFE3, ADD1, MYO1C, WIZ, FAM53B, GAK, RXRA, CSK, MED16,
RPS6KA4, TAOK2, FBRS, RAB5C, IQSEC1, HDAC7, DPP7, NUMA1, ARHGDIA, HIP1R, ZFAND3, TMEM250, TGFB1, RAB35, SEPTIN9, MAZ, DAB2IP, AKAP8L, FURIN, CEP170B, RAB11B, MLLT1, USP19, CTDNEP1, NISCH,
ARHGEF17, PBX2, WDR81, AXIN1, MLLT6, AGPAT3, NEURL4, SBF1, PTPA, GSK3A, MOGS, PHC2, CLPTM1, ZC3H7B, TSC2, KIFC2, RAB1B, TBC1D9B, PPP1R12C, SZRD1, CLCN7, SCAP, PIP5K1C, MYO9B, RFNG,
BCL9L, MAP3K11, NDST1, SF1, RAB11FIP3, PKD1P1, TNRC18, IDUA, PGAP6, RNF44, RP11-958N24.1, TNFSF12, GRK2, KDM4B, LTBP4, PTOV1, DGKQ, ADGRA2, TCIRG1, SCAF1, SDF4, AKT1, INPPL1, TOM1L2, ZSWIM8,
EHBP1L1, TMEM129, PNPLA6, LRP10, DGKZ, SRRM2, CAPN15, CSNK1D, BTBD2, LRP1, MVP, PLEKHM2, MAP3K3, ZDHHC8, SART1, RNPEPL1, H1-10, PITPNM1, GRINA, RNF187, IRF2BP1, TMEM94, SH3BP5L, OGFR, KLF16,
ARHGEF1, UBXN6, ATP13A1, ULK1, ACAP3, ZBTB4, WDTC1, SBNO2, PRKACA, ATXN7L3, KDM5C, TSC22D4, MEF2D, PREX1, GNB2, CSNK1G2, GIT1, CTIF, EXOC7, LRCH4, ITPK1, SKI, MAN1B1, NUCB1, CDIPT,
CIC, TMEM184B, SREBF1, MGAT1, PPP1R9B, ENGASE, STUB1, MPRIP, ARAP1, NBL1, ARHGEF18, SUN2, FBXL19, MAPKAPK2, RGL2, PACS2, ZCCHC24, MED25, U2AF2, RUSF1, CHMP4B, ERF, AKT1S1, DNM2, RPL28,
CHD3, NCOR2, ARSA, ARHGAP4, LASP1, TNS2, PNPLA2, KHNYN, TEPSIN, RHOT2, FZR1, MAN2C1, FBXW5, ANXA11, PCNX3, CALCOCO1, TPCN1, ABHD17A, MTSS2, UPF1, TAF1C, SGSM2, SCRIB, ARFGAP1, PBXIP1,
NOP53, KLF13, TRAF7, WBP2, TBC1D2B, STAT6, FBRSL1, FAM193B, PTPN23, SNRNP70, CLASRP, OSBPL5, SLC2A4RG, DUS1L, EML3, CORO1B, MINK1, TNK2, ZMIZ2, TNFRSF1A, MGAT4B, ZBTB22, MED15, CEBPD, DNAJC5,
TNFRSF14, CLSTN1, ATN1, VPS51, CABIN1, XAB2, TMEM259, LEMD2, FHIP2B, SH3GLB2, TRIM8, LMF2, DVL1, CTDSP1, TYK2, PKN1, CD81, RAB5B, MAN2B2, ERGIC1, ACADVL, PKD1, ANXA6, KIAA2013, PPP6R2,
PFKL, HDAC10, GTPBP6, PLXNB2, PLXND1, EFHD2, GAA, ZER1, NPEPL1, DNAJB2, PPP6R1, AP2A2, INO80E, ARHGEF2, MAP2K2, ZYX, PACS1, TUBGCP6, LENG8, FASTK, USF2, TLN1, PIEZO1, MBD3
